ZNF649 (zinc finger protein 649)
Homo sapiens, ChEA3 tissue library, liver

Content: genes co-expressed with the factor in samples of this tissue

Co-expressed genes (300):
ZNF468, ZNF28, ZNF614, ZNF765, ZNF613, ZNF813, ZNF737, ZNF525, ZNF701, ZNF549, ZNF611, SMIM10L2A, FAM174B, KRAS, MIER3, ZNF816, ZNF571, TPM3P9, ZNF486, CEP350, PSPC1, ZNF93, CTD-2331H12.8, MAP9, ZNF431,
ZRANB3, ZNF702P, ZNF14, TULP4, ZNF626, DNAJB14, ZNF154, SACK1F, MYO9A, ZNF615, UBE2Q2, ZNF708, RAB3D, ZSCAN12, ZNF845, B4GALT4, ZNF415, ZNF761, NLK, ASRGL1, SP3, MAP3K1, NSD3, ITLN2, N4BP2,
OSBPL8, FAR2, ZNF518B, ZNF600, TIAM2, SPMIP5, ZNF141, GALC, SPIN4, GRIP1, HOOK3, ZNF91, ZNF286A, OBI1, OVOL1, ZNF826P, ZNF550, MEX3C, CDC14A, PITX2, MFSD6L, ST8SIA2, SRSF12, TAOK1, ZNF711,
ZNF124, TET1, ZNF721, TMF1, SMARCA5, CRISPLD1, ELF2, HYCC1, CDH1, ZNF432, ZNF677, SLC4A8, ATXN7L3B, SKP2, INPP4B, CTSV, GRK3, ANKRD6, AMD1, EPB41L4A, SPTLC1, KRT18P31, PPFIA1, TRIM17, SMARCAD1,
RBM11, ZNF714, USP46, EDRF1, PDE6A, CCNJ, CDKL5, SCAF8, TAFA4, EIF2AK3, ZKSCAN2, ZNF43, PABPC4L, REEP1, TMEM167A, DMXL1, CREB1, ZNF583, ZNF260, PRDM5, RAB11FIP2, RBM12B, ARID3B, ZDHHC20, KPNA3,
ANKRD18A, ZNF322, ROBO2, STARD4, ZNF555, PWWP3B, ZNF607, RP11-255H23.2, MOB3B, AFP, MAP3K4, FAR1, LL0XNC01-131B10.2, ESRP1, FYRD1, ZNF841, ZNF766, VSTM5, POLR2B, ZNF551, WDFY3, POFUT3, NT5C2, ZNF567, ZNF197,
LRRC1, IWS1, ZNF627, ZNF256, RCAN3, NCBP3, DNAH14, THAP9, SLC9A7, CACHD1, B4GALT6, TIMM10B, ZNF880, PRDM2, LEMD3, INPP5F, LHFPL2, ZSCAN25, ZNF730, TSPYL3, CCDC186, TTC3, XKRX, ZFP82, ZFX,
SPART, DPY19L3, ZNF134, EDARADD, RPS6KB1, SPTLC2, ENTPD3, RALGPS1, ASH2L, WSB1, BICD1, ATAD2B, RSPRY1, ZNF304, DCPH1, TYRO3, PPP3CA, ADGRD1, RP11-366M4.14, KCNK10, HMGCR, ZNF12, KHDRBS2, PIK3C3, FNBP1L,
FLRT2, SPTY2D1, ZNF585A, F2RL1, CPLANE1, MFAP3, DUOX1, STX3, LRRC37BP1, FAM220CP, CDS1, TRIM6, CAMK2D, FLRT3, CASK, USP51, ODC1, MED17, RP11-184J23.2, CCDC141, APLP2, SYTL5, KIDINS220, CHFR, CCDC183,
UGT3A2, DHX32, CASP3, ZSCAN32, ARHGAP8, ZNF211, STAM, TFCP2L1, KIFBP, ALDH3B2, HSPA12A, METTL6, USP25, NRAS, SLC39A10, ZNF200, ZNF137P, PIKFYVE, CCDC178, CASD1, SMIM10L2B, RCBTB1, AKAP5, ZNF225, PPP2R3A,
ERVMER34-1, ZNF253, P3H2, ZC3H14, SLC7A6, CSNK1G1, ZNF678, GFOD3P, CCSER1, LNX1, GIGYF2, PTPN21, AK4, ERCC8, TNIK, TRIM24, ZNF675, SMG1P2, ZNF417, SCN3B, AC078899.3, GFPT1, SMG1P5, USP53, TMEM200A,
RIC1, HAVCR1, MYSM1, ZNF350, SYTL2, ROCK1, ZNF772, AKIRIN1, NEU1, SHISA6, REST, PLEKHA8, AFF2, RP11-15H20.8, CDC42EP3, ZNF548, IGSF1, WDR77, GAN, WWC2, PAQR7, MCM9, ZNF738, CIMAP3, CDK12
